outer mitochondrial membrane protein complex
Mus musculus, Gene Ontology annotations

Any protein complex that is part of the outer mitochondrial membrane.

Identifier: GO:0098799
Parent terms: is a membrane protein complex; is a mitochondrial protein-containing complex; part of mitochondrial outer membrane
Child terms with annotated genes: mitochondrial outer membrane translocase complex (15)
Aspect: cellular component
Evidence codes: IEA electronic annotation; ISO sequence orthology; ISS sequence or structural similarity

Genes annotated directly (1):
- Mfn1 (mitofusin 1): part of, ISS; IEA; ISO

Further genes annotated to more specific terms (15):
- Tomm22 (translocase of outer mitochondrial membrane 22)
- Tomm20l (translocase of outer mitochondrial membrane 20-like)
- Tomm20 (translocase of outer mitochondrial membrane 20)
- Mtx3 (metaxin 3)
- Samm50 (SAMM50 sorting and assembly machinery component)
- Tomm5 (translocase of outer mitochondrial membrane 5)
- Trabd (TraB domain containing)
- Dnajc11 (DnaJ heat shock protein family (Hsp40) member C11)
- Tomm6 (translocase of outer mitochondrial membrane 6)
- Tomm40l (translocase of outer mitochondrial membrane 40-like)
- Mul1 (mitochondrial ubiquitin ligase activator of NFKB 1)
- Tomm40 (translocase of outer mitochondrial membrane 40)
- Mtx2 (metaxin 2)
- Mtx1 (metaxin 1)
- Tomm7 (translocase of outer mitochondrial membrane 7)
